Organism: Danio rerio
Source: Gene Ontology annotations
Aspect: cellular component
Evidence codes: IBA biological aspect of ancestor

Genes annotated directly (1):
- baz2a (bromodomain adjacent to zinc finger domain, 2A): part of, IBA

GO term: NoRC complex
An ISWI complex that contains an ATPase subunit of the ISWI family (specifically SNF2H in mammals, which contain two ISWI homologs) and a Tip5 homolog. In mammals, NoRC is involved in regulation of transcription from RNAP I and RNA polymerase III promoters.
Identifier: GO:0090536
Parent terms: is a ISWI-type complex
